Phenotype: resistance to chemicals: decreased (thiosulfate(2-))
Species: Saccharomyces cerevisiae S288C
Database: Saccharomyces Genome Database phenotype annotations
Parent terms: is a resistance to chemicals: decreased

Genes whose perturbation gives this phenotype (1):
- RDL1 (thiosulfate sulfurtransferase RDL1): null, classical genetics PMID:33922196; null, classical genetics, increased sensitivity; IC50 value reduced from 9.45 mM to 4.74 mM; rdl2 double mutant is slightly mo PMID:33922196
